PMC6423895-Table 5.XLSX-Potential HS-TF function-Transcription Factor MAP3K14
Homo sapiens, Enrichr library Rummagene kinases

Study: PMC6423895
Set type: gene sets mined from supplementary tables of open-access papers
Resource: https://rummagene.com/

Genes (38):
MAFF, BORCS8-MEF2B, ASCL2, SOX17, NPAS2, TFAP2C, IRF8, RARB, RREB1, FOXQ1, MNX1, SP4, SP1, MAX, MEF2B, MEF2D, REST, KLF13, HEY1, EWSR1, USF2, CTCF, FOXH1, SOX3, JUND,
CREB3L2, RELA, ZBTB33, KLF5, SOX6, ZIC3, HSF2, TFAP2B, ZEB1, TCF4, SPDEF, E2F6, HINFP
